Pathway: Interconversion of nucleotide di- and triphosphates
Species: Rattus norvegicus
Database: Reactome, Enrichment Map gene sets
Identifier: R-RNO-499943.1
Note: members projected from human orthologs

Genes (27):
Glrx, Guk1, Rrm2b, Ak9, Nme2, Rrm2, Dctd, Nme3, Nudt13, Ak8, Dtymk, Ak2, Ctps1, Ak5, Ak4, Txn1, Rrm1, Tyms, Ak7, Cmpk1, Dut, Gsr, Ak6, Txnrd1, Nme1,
Ak1, Ctps2
